Organism: Bos taurus
Source: Gene Ontology annotations
Aspect: biological process
Evidence codes: IBA biological aspect of ancestor; IEA electronic annotation; ISS sequence or structural similarity

Genes annotated directly (6):
- FGB (fibrinogen beta chain): involved in, IBA
- FN1 (fibronectin 1): involved in, IEA
- THBS1 (thrombospondin 1): involved in, IEA
- F13A1 (coagulation factor XIII A chain): involved in, IBA; IEA; ISS
- FBLN1 (fibulin 1): involved in, IEA
- FGG (fibrinogen gamma chain): involved in, IEA; IBA

Further genes annotated to more specific terms (7):
E1B863, FGA, GP9, GP5, APOH, F8, GP1BA

GO term: blood coagulation, fibrin clot formation
A protein activation cascade that contributes to blood coagulation and consists of the cascade of enzymatic reactions initiated by physical damage to the wall of a blood vessel, leading to the formation of a formation of a fibrin clot at the site of the injury. The process also includes numerous positive and negative regulatory events.
Identifier: GO:0072378
Parent terms: is a protein activation cascade; part of blood coagulation
Child terms with annotated genes: blood coagulation, intrinsic pathway (6); blood coagulation, common pathway (2)
